Relations of Saccharomyces cerevisiae ECM1 in curated interaction databases, through Pathway Commons

ECM1 interacts with ADH1 (IntAct/BioGRID) [PMID 11805826, 16429126, 21036361]; CCR4 (BioGRID) [PMID 29158339]; CDC6 (BioGRID) [PMID 11678331]; FAS1 (IntAct) [PMID 16429126]; FPR1 (BioGRID) [PMID 20348449]; GBP2 (IntAct) [PMID 16429126]; GCN1 (IntAct/BioGRID) [PMID 11805826, 16429126]; IMD2 (IntAct) [PMID 16429126]; MRT4 (BioGRID) [PMID 20348449]; RPL5 (IntAct/BioGRID) [PMID 16429126, 20348449]; SSA2 (IntAct) [PMID 16429126]; TOM1 (BioGRID) [PMID 27552055]; XRN1 (IntAct) [PMID 16429126].